GO term: rRNA pseudouridine synthase activity
Species: Saccharomyces cerevisiae S288C
Database: Gene Ontology annotations
Description: Catalysis of the reaction: a uridine in rRNA = a pseudouridine in rRNA. Conversion of uridine in an rRNA molecule to pseudouridine by rotation of the C1'-N-1 glycosidic bond of uridine in RNA to a C1'-C5.
Identifier: GO:0120159
Parent terms: is a pseudouridine synthase activity; is a catalytic activity, acting on RNA
Child terms with annotated genes: 21S rRNA pseudouridine(2819) synthase activity (1)
Aspect: molecular function
Evidence codes: IEA electronic annotation

Genes annotated directly (2):
- CBF5 (pseudouridine synthase CBF5): enables, IEA
- PUS7 (pseudouridine synthase PUS7): enables, IEA

Further genes annotated to more specific terms (1):
PUS5
